[acyl-carrier-protein] S-acetyltransferase activity
Gallus gallus, Gene Ontology annotations

Catalysis of the reaction: acetyl-CoA + [acyl-carrier protein] = CoA + acetyl-[acyl-carrier protein].

Identifier: GO:0004313
Synonyms: [acyl-carrier protein] S-acetyltransferase activity; ACP S-acetyltransferase activity
Parent terms: is a S-acetyltransferase activity
Aspect: molecular function
Evidence codes: IEA electronic annotation

Genes annotated directly (1):
- FASN (fatty acid synthase): enables, IEA
